Set: Aminoaciduria
Species: Homo sapiens
Database: Enrichr library Rare Diseases GeneRIF Gene Lists
Set type: genes associated with a disease
Resource: https://www.ncbi.nlm.nih.gov/gene/about-generif

Genes (16):
SLC7A7 TALDO1 SLC5A2 HNF4A SLC1A1 VDR SGK2 SLC3A1 BCS1L SLC3A2 SGK1 ABCB6 HNF1A SLC7A9 SLC6A19 SGK3
